Organism: Homo sapiens
Source: ChEA3 tissue library, lung
Content: genes co-expressed with the factor in samples of this tissue

Co-expressed genes (300):
NPC1L1 TACR3 CTD-2302A16.2 GKN1 TFF1 PRSS2 FUT9 MUC6 PRSS3P2 A4GNT F5 PRSS1 SLC38A11 RP11-111F5.1 TMEM38A FGF16 TFF2 RP11-382N13.4 TMEM238L RP11-350D23.4 BCL2L14 MTND5P30 SLC28A3 SERPINA4 WASF1P1
RP11-1G11.2 GRIN2B C9orf152 MUC3A AC073150.6 DUOX2 PIGZ RP11-1396O13.2 MANSC1 TRAF3IP2 GPER1 OR2A3P RPL12P48 ZNF527 AC128677.3 SOX14 KB-1125A3.14 RNFT2 EPS8L3 PAQR8 PRSS3P5 RNF183 SDR42E1 CCKAR SHISA6
SMIM24 LEMD1 PHYHIPL MTND4LP22 SLC9A4 PLEKHH1 TYRO3 ZNF506 PPP5D1P CDH8 OPRD1 RP11-15J10.8 PSAPL1 DNAJA1P4 PRLHR LPO RP11-57A24.2 C2orf81 CA5A USP49 ZBTB8A DISP2 ZNF70 SERPINA10 SLC36A2
ANKLE1 SIM2 ZNHIT1 RPS15AP34 RP11-307A17.2 RP11-111M22.2 ZKSCAN3 PGBD4 HS3ST5 ALDOB LRRC57 RP11-550A18.1 ZNF716 RP11-1035H13.3 SLITRK5 ABRAXAS1 DPPA5P4 GPALPP1 COLGALT2 KIAA1958 UGT8 ZNF169 ZNF585B CTC-281F24.3 RAB40B
ZNF26 ZDHHC15 NCMAP NOS2P3 KCNK6 TERB1 SEPTIN14 A1BG TM4SF5 RP11-615I2.3 ZBTB8B HINFP GFOD2 PIAS2 RHBDL2 MARVELD3 PPP2R2DP1 CEP41 TESC DMC1 CSMD1 ZNF793 COL19A1 SH2D3A XKR4
BCL2L15 ATXN2 GRIN2A SULT1C2 SCIN NANOG ZNF891 MROH7 ATP1A4 ATP6V0A2 TTC7B SLC6A19 RP11-74M13.4 RP11-551L14.4 GPR26 MTND4P28 KCNA7 CYP1A2 SLC30A4 NPFFR1 TRIM72 TPO KIF6 TMPRSS5 UGT2B15
MPST ZNF850 CRYBB2P1 XPNPEP3 GABRP CATSPERG PKD1L2 BACE2 CHMP1B2P SYNPR ZNF788P ZNF99 TUBGCP4 CCDC27 ZNF8 ANXA10 RP1-274L7.4 CYP4F30P NKAP CA6 FAM221A CABP1 LRCH3 AC073333.1 MCF2L2
TOX3 PMP2 RGMA LYRM4 FAM153B CNR2 MTO1 LIPG ASB18 XKR5 LRTM3 MYOM3 AGBL4 DLGAP1 DGKB CATSPER2 AP1M1 ZNF208 LCLAT1 POFUT3 IYD HSP90AB7P LLNLF-187D8.1 ZNF382 BDH1
NIBAN3 FBXO48 EFCAB11 CHST6 TPH2 RP5-1000K24.2 CTSE CFAP97D1 ORC6 GALR1 ZNF445 SLC13A5 KCNC4 TCF23 LGR5 RPL3L NUTM1 TRIM73 ZNF556 C2orf92 MYO15A GTF2H5 ETFB ZNF100 ZNF347
TNFRSF13C SPATA6L ZNF713 PAAF1 AC017081.1 AC017081.3 LINC02210 ATP1B2 CHRNA7 RP11-778D9.9 MORN3 CCDC30 GYG2P1 HRG SAG ZNF419 CFAP107 MGAT4C CACNG8 RILPL1 DUX4L26 CFAP92 MYT1L EPS15P1 ABHD1
NME7 PLEKHD1 LINC02898 ZNF568 USP17L7 RP11-744K17.8 GRAMD4P3 PSPN GABRG3 KCNJ3 ZNF555 DRAXIN ABHD12B ZNF426 ZNF483 RP11-484L7.2 NOS1 TCEANC2 HMGB1P39 REDIC1 SRGAP1 AC008072.1 ABCD1P5 TSLIG3C COL20A1
FKBP9P1 OR7E94P CCDC122 LPAL2 KCNMB1 CCL28 DMAC2L SPATA31D5P METTL21A ZNF273 OR4A14P KCNV1 C9orf85 OTOG KIAA2012 ZNF785 STRC ZNF570 AQP7 ZNF557 RPS6KA5 UNC13C PINLYP ABHD18 ZNF766

Transcription factor: ONECUT3 (one cut homeobox 3)
